PMC4263976-jpm-04-00282-s001.pdf-14-FOS FOS
Homo sapiens, Enrichr library Rummagene transcription factors

Study: PMC4263976
Set type: gene sets mined from supplementary tables of open-access papers
Resource: https://rummagene.com/

Genes (37):
KRT23, H4C11, IKZF3, HLA-DQA1, H4C8, H4C9, ADGRG1, H4C4, H4C13, HCST, IL7R, H4C5, IPCEF1, IL6ST, INHBA, HLA-DQA2, H4C6, IL1A, KLRD1, RESF1, LGR6, IL1B, IL6, HNRNPD, JCHAIN,
KLF9, H4C12, H4C1, ADGRG3, H4C16, GJB2, H4C14, H4C2, GFRA1, GAPT, H4C15, H4C3
